juvenile polyposis syndrome
Homo sapiens, GenCC gene-disease validity submissions

Identifier: MONDO:0017380

Genes (3):
- BMPR1A (bone morphogenetic protein receptor type 1A): definitive (autosomal dominant, ClinGen) PMID:11381269 PMID:11536076; strong (autosomal dominant, Labcorp Genetics (formerly Invitae)) PMID:2705469 PMID:9393997; definitive (autosomal dominant, G2P) PMID:9582123 PMID:9811934; strong (autosomal dominant, PanelApp Australia) PMID:11381269
- SMAD4 (SMAD family member 4): strong (autosomal dominant, Labcorp Genetics (formerly Invitae)) PMID:2233136 PMID:2705469
- ENG (endoglin): limited (autosomal dominant, ClinGen) PMID:16287957 PMID:17096728
